# L-allo-threonine aldolase activity

Organism: Candida albicans SC5314
Source: Gene Ontology annotations
Aspect: molecular function
Evidence codes: IBA biological aspect of ancestor

Catalysis of the reaction: L-allo-threonine = glycine + acetaldehyde.

Genes annotated directly (2):
- CAALFM_CR04880WA (threonine aldolase): enables, IBA
- GLY1 (Gly1p): enables, IBA

Identifier: GO:0008732
Synonyms: L-allo-threonine acetaldehyde-lyase activity
Parent terms: is a threonine aldolase activity
